# YBX2 (Y-box binding protein 2)

Organism: Homo sapiens
Source: ChEA3, GTEx co-expression library
Content: the 300 genes whose expression follows the factor's most closely across GTEx samples

Co-expressed genes (300):
PFN4, RPL10L, LINC02901, ACRBP, CCDC87, CHCT1, FAM186B, LEF1-AS1, RBMXL2, C16orf90, IZUMO4, DNAAF8, MARCHF11, PHF7, LRWD1, PCSK4, SYCE3, ROPN1, C1orf56, CCDC42, ACR, TSACC, CFAP184, FNDC11, SPINK2,
C16orf95, MARCHF10, HDGFL1, AGBL5, DSCR8, SEPTIN12, ZPBP, MAEL, SPACA1, DRC10, ZMYND10, ODF2, TULP2, CCDC158, TBL2, SPATA33, TMEM225B, PABPC3, NUTM1, CATSPERG, PRPS1L1, C9orf43, ABHD1, C1orf94, SLC9B1,
IL13, LINC01191, SPACA4, CALR3, COX8C, RNF113B, PRKACG, C1orf167, LYZL2, GTSF1, TEX38, RBAKDN, PPP1R2B, FTMT, FBXO24, RSPH6A, MCHR2-AS1, TPD52L3, ADAD2, GGN, CATSPERD, CATSPERZ, LYZL4, CCDC116, FAM221B,
C16orf96, AURKC, SLCO6A1, DRC5, BOD1L2, SHCBP1L, PPM1G, KRABD1, PCYT2, DYNLRB2, REC114, DYDC1, NUP210L, TBATA, RUVBL2, BTG4, CMTM2, SOX30, ROPN1B, ROPN1L, ZNRF4, CCDC27, CETN1, TCAM1P, KRT18P55,
TMEM270, DEUP1, KDM4D, KLHL10, SPACA3, ZPBP2, TCP10L, GK2, HSF2BP, ACRV1, TCP11, SUN5, TEKT3, PPP3R2, ACTL7B, EFCAB6, DDI1, ADAM30, EXD1, STKLD1, LRRC36, SPMAP2, PROCA1, UBL4B, IRGC,
PDHA2, SPATA31F1, SPATA31G1, WDR87, SPATA4, CCDC136, LDHC, ADAM32, LYZL1, TMEM210, HSF5, RIBC2, RNF32, CIMIP4, CT62, ERICH2, TTC29, CCER1, TMEM239, CCDC182, CCDC157, SRRM2-AS1, ADAM2, GARIN5B, TBC1D21,
LINC00567, RPL39L, MOV10L1, FAM217A, FAM170A, FAM225A, MROH2B, ERICH6, ALKBH7, SMG7-AS1, OR2H1, TMPRSS12, PAPOLB, H1-7, PRR30, GARIN1B, CFAP97D1, FKBP6, ADAD1, CCDC89, C20orf141, CPA5, ACTL7A, PIH1D2, DUSP15,
LINC02583, TTLL13, STPG3, PRSS54, RNF148, SPATA8, IZUMO2, CDIPTOSP, CIMIP2A, RGSL1, SPATA16, CSMD2-AS1, CATSPER4, ADAM29, SLC6A16, CATSPERT, SPACA7, RNF151, LINC01095, TUBA3C, ACTRT2, SPATA17, BPIFA3, LRRC27, TMCO2,
EQTN, SPATA46, BOLL, COX6B2, TEX51, GOLGA2P9, TTC21A, AXDND1, USP29, MIR663AHG, CCDC185, COX7B2, SPDYA, SMKR1, SYNGR4, IQCF3, NT5C1B, MYADML, C11orf65, SAYSD1, ADAM18, RNF126P1, ZC3H11D, SPATA22, GAPDHS,
SPATA19, LINC00927, LRRC18, ACTRT3, TNP1, TSKS, ZC2HC1C, CFAP53, SUN3, LRRC74A, TSGA13, BRWD1-AS2, SAXO1, KCTD19, SPA17, MISFA, LINC01304, DRICH1, WDR62, DNAJC5G, FBXW5, CABYR, ACTL10, LINC00837, GTSF1L,
ZFAND4, LINC01471, BRDT, DMRTB1, SPATS1, SSMEM1, FANCD2OS, CAPN11, CNBD2, ACTL9, GPR137, HORMAD2, LCA5L, IQCF1, CCT6B, PGK2, UBE2L5, TTLL10, SPATA31D1, OAZ3, PHKG2, LINC00301, TBC1D28, C12orf42, TEX35,
C16orf82, ODAD4, ZNF541, FAM228A, SAXO5, RFPL3S, TSBP1, TKTL2, CCDC83, ANKRD7, RAB11FIP5, CFAP206, PHACTR2-AS1, CCT8L2, CASC16, IHO1, GPX4, DDX4, LINC01206, HMGB4, DNAJB8, LRRIQ3, ODF1, DAB1-AS1, MYCBPAP
